# Top 500 up genes in human lung AT2 cells organoids from GSE160435

Organism: Homo sapiens
Source: Enrichr library COVID-19 Related Gene Sets 2021
Set type: gene sets from coronavirus studies: infection signatures, host interactors and screen hits
Resource: https://maayanlab.cloud/covid19/

Genes (458):
ABHD3, ABRACL, ABTB2, ACAT2, ACOT9, ACTB, ACTG1, ACTR5, ADAR, ADGRF1, AGFG1, AGO2, ALDH1A3, ALG13, ALPP, AMIGO2, ANKLE2, ANXA11, ANXA3, APOBEC3A, APOBEC3B, APOL6, ARC, ARG2, ARHGEF18,
ARVCF, ATAD3B, ATP13A2, ATP6V1D, AUP1, BAIAP2L1, BATF2, BCL7B, BICD1, BLZF1, BMAL2, BST2, C1GALT1C1, CACNB3, CAPN13, CAPN2, CARD11, CASP6, CCDC107, CCNC, CCND3, CCNDBP1, CCNYL1, CD274, CD38,
CD79A, CD86, CDA, CDC34, CDC6, CDH2, CDS2, CEACAM6, CENPO, CHMP6, CLCF1, CLDN23, CLDN7, CLOCK, CMPK2, CMTR1, CNKSR1, CNN3, CNP, CORO1A, CORO1B, CRB3, CREB1, CREB3, CSF2,
CSRP1, CST6, CTNNA1, CTNNB1, CTNS, CXCL10, CXCL11, CXCL16, CYB5R4, CYLD, CYP1A1, CYP1B1, CYP2A6, CYP51A1, CYTH3, DAZAP1, DDX23, DDX39A, DDX47, DDX52, DDX60, DDX60L, DERL2, DHX15, DIAPH1,
DKK1, DMAC2, DNAJA1, DNAJB11, DNAJB12, DNAJC3, DNAJC9, DPP9, DSN1, DTX3L, DUSP10, DUSP3, DUSP8, DVL1, EBP, EDN1, EHD4, EIF1AD, EIF2AK2, ELK3, ELOVL7, EPSTI1, EXO5, EZR, FAIM,
FAM111B, FAM3C, FBXW10B, FGD2, FGD6, FLII, FNDC3B, FSTL3, FURIN, GABRP, GALNT3, GALNT5, GATA6, GBP1, GBP3, GCNT3, GIPC1, GLIPR1, GMPPB, GOLM1, GPAT4, GPR180, GPR37L1, GPRC5A, GPRIN1,
GPS2, GTSE1, H2AX, HAUS2, HDAC7, HDAC9, HDX, HECTD3, HERC5, HERC6, HIP1R, HMGB3, HNRNPH1, HS3ST2, HSH2D, HTRA2, HYOU1, IDO1, IDS, IFI27, IFI35, IFI44, IFI44L, IFI6, IFIH1,
IFIT1, IFIT2, IFIT3, IFIT5, IFNLR1, IL15, IL1R2, IL23A, IL33R, IL36G, ILK, ILKAP, ILRUN, IRF3, IRF7, IRF9, ISG15, ISG20, ISY1-RAB43, ITPK1, ITSN1, KATNBL1, KCTD9, KIFC3, KPNA7,
KRT18, KRT7, LAMC2, LAP3, LGALS9, LIPH, LLGL2, LMO7, LPAR2, LRRC42, LRRN1, LSR, LURAP1L, MAB21L4, MACC1, MALT1, MAP7D1, MCM5, MCU, MET, MFSD12, MGAM, MICB, MIIP, MISP,
MLKL, MMP10, MMP13, MMP9, MON1B, MPRIP, MX1, MX2, MYBL2, MYD88, MYL12A, MYL6, MYO6, NAA60, NANS, NCAPH2, NDOR1, NECTIN2, NFATC2IP, NLRC5, NMI, NPLOC4, NR2F6, NRAS, NRBP1,
NRIP1, NSUN5, NUB1, NUP88, OAS1, OAS2, OAS3, OASL, OGFR, ORMDL2, OSBPL7, OVCA2, PAFAH1B3, PARP12, PARP14, PARP9, PDCD1LG2, PDXK, PFDN1, PGP, PHACTR3, PHF11, PI4K2A, PICALM, PICK1,
PIK3CA, PINK1, PIP4K2C, PLAUR, PLEKHA6, PLEKHA7, PLS3, PLSCR1, PMEPA1, PML, PNKP, PNPLA2, PNPT1, POP4, PPARD, PPFIA1, PPP2R5B, PPP4R1, PQBP1, PREB, PROSER1, PROSER2, PSMA3, PSMC6, PSME2,
PTBP3, PTGS2, PTPRE, PXDC1, RAB32, RAB3IP, RAB43, RAB5IF, RALY, RBFOX2, RBMS1, RBMS2, RCC1, REC8, RHEB, RIC8A, RIGI, RIPK3, RMC1, RND1, RNF10, RNF223, RNF34, RNFT1, RNPEPL1,
RRAS2, RSAD2, RTKN2, RTN4R, RTP4, RUBCN, S100A10, SAMD9, SAMD9L, SAP30BP, SCYL2, SDF2L1, SEMA7A, SENP2, SERINC2, SERPINB2, SERPINE1, SERTAD1, SH2D3A, SH2D4A, SH3KBP1, SH3RF1, SHFL, SKIL, SLC1A1,
SLC25A23, SLC29A3, SLC35B1, SLC35D2, SLC44A3, SLC49A3, SLC4A2, SLC52A2, SLC67A2, SLC6A9, SLC7A6, SLC8B1, SMG5, SMS, SMURF1, SMURF2, SNAP23, SP100, SP110, SP140L, SPAG9, SPATA2L, SPATS2L, SPCS3, SPOCD1,
SPOCK2, SPPL2A, SRF, SRI, SRP19, ST14, STAT1, STX3, STXBP2, SUSD3, TALDO1, TAP1, TAP2, TCF19, TDRD7, TES, TGFB2, THEMIS2, TICAM1, TIMELESS, TINAGL1, TJP1, TJP2, TK1, TLL1,
TMC7, TMEM184B, TMEM50A, TMEM53, TMEM62, TMEM63A, TMOD3, TMPO, TNFRSF12A, TNFSF9, TNIP1, TOR1B, TP53BP2, TP53I3, TPM4, TPRA1, TRAF4, TRAFD1, TRAM1, TRIM16L, TRIM21, TRIM25, TRIM47, TRIM5, TRPV6,
TSPAN17, TTC38, TUBA4A, TUBB, TWF2, TYK2, TYMP, UBAP1, UBE2B, UBE2D1, UBE2J1, UHRF1, UPP1, USP18, USP38, USP43, VAMP8, VGLL1, VMA12, WARS1, WDR1, WDR55, WSB2, WWP2, XAF1,
YWHAH, ZBP1, ZDHHC16, ZDHHC6, ZGPAT, ZMYND15, ZNF365, ZNFX1

Study: GSE160435
